Formation of editosomes by ADAR proteins
Homo sapiens, miEAA, miRPathDB Reactome mature

microRNAs (1):
hsa-miR-130b-3p
